# positive regulation of tumor necrosis factor production (GO:0032760)

Organism: Homo sapiens
Source: miEAA, GO Annotations indirect mature

microRNAs (996):
hsa-miR-32-5p, hsa-miR-135a-5p, hsa-miR-486-3p, hsa-miR-378a-5p, hsa-miR-149-5p, hsa-miR-6838-5p, hsa-miR-6726-3p, hsa-miR-548ac, hsa-miR-618, hsa-miR-193a-3p, hsa-miR-3163, hsa-miR-4443, hsa-miR-6811-3p, hsa-miR-19b-3p, hsa-miR-3609, hsa-miR-1233-3p, hsa-miR-1276, hsa-miR-365a-5p, hsa-miR-3658, hsa-miR-520c-3p, hsa-miR-526b-5p, hsa-miR-4694-3p, hsa-miR-424-5p, hsa-miR-508-5p, hsa-miR-22-3p,
hsa-miR-520e-3p, hsa-miR-4488, hsa-miR-299-3p, hsa-miR-125a-5p, hsa-miR-5000-5p, hsa-miR-6126, hsa-miR-3662, hsa-miR-4693-3p, hsa-miR-194-3p, hsa-miR-181b-2-3p, hsa-miR-93-5p, hsa-let-7c-5p, hsa-miR-1283, hsa-miR-5193, hsa-miR-6793-3p, hsa-miR-3614-3p, hsa-miR-185-5p, hsa-miR-4276, hsa-miR-548x-3p, hsa-miR-1825, hsa-miR-512-3p, hsa-miR-24-3p, hsa-miR-4420, hsa-miR-1249-5p, hsa-miR-29c-3p,
hsa-miR-6771-5p, hsa-miR-328-3p, hsa-miR-3182, hsa-miR-4430, hsa-miR-4322, hsa-miR-5187-3p, hsa-miR-4731-5p, hsa-let-7d-5p, hsa-miR-3150b-3p, hsa-miR-5197-5p, hsa-miR-202-3p, hsa-miR-4727-3p, hsa-miR-548g-3p, hsa-miR-4775, hsa-miR-146a-5p, hsa-miR-532-5p, hsa-miR-302c-3p, hsa-miR-6072, hsa-miR-329-5p, hsa-miR-6819-5p, hsa-miR-7161-5p, hsa-miR-3659, hsa-miR-4744, hsa-miR-7110-3p, hsa-miR-4786-5p,
hsa-miR-106b-5p, hsa-miR-1207-5p, hsa-miR-942-3p, hsa-miR-4279, hsa-miR-670-3p, hsa-miR-628-3p, hsa-miR-3179, hsa-miR-4436a, hsa-miR-145-5p, hsa-miR-1236-3p, hsa-miR-4793-3p, hsa-miR-6501-3p, hsa-miR-4738-5p, hsa-miR-658, hsa-miR-186-5p, hsa-miR-122-5p, hsa-miR-138-2-3p, hsa-miR-7106-5p, hsa-miR-6777-5p, hsa-miR-6729-3p, hsa-miR-1910-3p, hsa-miR-6086, hsa-miR-222-3p, hsa-miR-4645-3p, hsa-miR-4763-3p,
hsa-miR-4476, hsa-miR-128-3p, hsa-miR-30a-5p, hsa-miR-30c-5p, hsa-let-7b-3p, hsa-miR-6751-5p, hsa-miR-3188, hsa-miR-15a-3p, hsa-miR-1288-5p, hsa-miR-3605-5p, hsa-miR-1307-3p, hsa-miR-5680, hsa-miR-183-3p, hsa-miR-4710, hsa-miR-6890-5p, hsa-miR-101-3p, hsa-miR-375-3p, hsa-miR-6736-3p, hsa-miR-548n, hsa-miR-374c-3p, hsa-miR-4644, hsa-miR-4458, hsa-miR-4779, hsa-miR-548d-3p, hsa-miR-3612,
hsa-miR-7-2-3p, hsa-miR-150-5p, hsa-miR-4780, hsa-miR-4781-5p, hsa-miR-4424, hsa-miR-548aq-3p, hsa-miR-543, hsa-miR-744-5p, hsa-miR-142-3p, hsa-miR-383-5p, hsa-miR-6852-5p, hsa-miR-4516, hsa-miR-520a-3p, hsa-miR-551b-5p, hsa-miR-6870-3p, hsa-miR-3187-5p, hsa-miR-532-3p, hsa-miR-3665, hsa-miR-302d-5p, hsa-miR-1277-5p, hsa-miR-578, hsa-miR-425-5p, hsa-miR-302d-3p, hsa-miR-505-3p, hsa-miR-449a,
hsa-miR-4495, hsa-miR-195-5p, hsa-miR-548a-3p, hsa-miR-1285-3p, hsa-miR-6809-5p, hsa-miR-6762-3p, hsa-miR-6832-5p, hsa-miR-4747-5p, hsa-miR-6514-3p, hsa-miR-1275, hsa-miR-4653-3p, hsa-miR-552-3p, hsa-miR-411-3p, hsa-miR-939-3p, hsa-miR-500b-3p, hsa-miR-6829-3p, hsa-miR-1205, hsa-miR-107, hsa-miR-214-5p, hsa-miR-4772-3p, hsa-miR-6088, hsa-miR-4659a-3p, hsa-miR-874-3p, hsa-miR-6721-5p, hsa-miR-548t-3p,
hsa-miR-6864-3p, hsa-miR-19a-3p, hsa-miR-567, hsa-miR-6764-5p, hsa-miR-30b-5p, hsa-miR-155-5p, hsa-miR-516b-3p, hsa-miR-33a-3p, hsa-miR-6765-5p, hsa-miR-520a-5p, hsa-miR-3157-5p, hsa-miR-6789-3p, hsa-miR-580-3p, hsa-miR-124-5p, hsa-miR-7159-5p, hsa-miR-3677-5p, hsa-miR-297, hsa-miR-5581-3p, hsa-miR-664b-3p, hsa-miR-130b-3p, hsa-miR-106a-5p, hsa-miR-27b-5p, hsa-miR-4755-3p, hsa-miR-6891-3p, hsa-miR-6781-3p,
hsa-miR-6511a-5p, hsa-miR-4798-5p, hsa-miR-4509, hsa-miR-143-3p, hsa-miR-372-3p, hsa-miR-4307, hsa-miR-4691-5p, hsa-miR-548av-3p, hsa-miR-605-3p, hsa-miR-7-1-3p, hsa-miR-3198, hsa-miR-182-5p, hsa-miR-7162-3p, hsa-miR-6846-5p, hsa-miR-4295, hsa-miR-5691, hsa-miR-342-5p, hsa-miR-365a-3p, hsa-miR-4682, hsa-miR-1251-3p, hsa-miR-34c-5p, hsa-let-7b-5p, hsa-miR-181b-5p, hsa-miR-6749-3p, hsa-miR-7162-5p,
hsa-miR-630, hsa-miR-519c-3p, hsa-miR-7844-5p, hsa-miR-548h-3p, hsa-miR-431-5p, hsa-miR-4697-5p, hsa-miR-6799-5p, hsa-miR-6746-5p, hsa-miR-6890-3p, hsa-miR-3689a-3p, hsa-miR-4679, hsa-miR-6778-3p, hsa-miR-6778-5p, hsa-miR-6765-3p, hsa-miR-6840-3p, hsa-miR-101-5p, hsa-miR-151a-3p, hsa-miR-302b-3p, hsa-miR-5571-5p, hsa-miR-4265, hsa-miR-7154-3p, hsa-miR-6785-5p, hsa-miR-4740-3p, hsa-miR-519d-3p, hsa-miR-504-5p,
hsa-miR-6512-3p, hsa-miR-660-3p, hsa-miR-5584-5p, hsa-miR-548ae-3p, hsa-miR-1182, hsa-miR-4302, hsa-miR-573, hsa-miR-4684-5p, hsa-miR-515-3p, hsa-miR-650, hsa-miR-6511b-3p, hsa-miR-34a-5p, hsa-miR-30e-5p, hsa-miR-1229-5p, hsa-miR-346, hsa-miR-17-3p, hsa-miR-6877-3p, hsa-miR-6858-3p, hsa-miR-6788-5p, hsa-miR-603, hsa-miR-623, hsa-miR-374c-5p, hsa-miR-30b-3p, hsa-miR-548as-3p, hsa-miR-4699-3p,
hsa-miR-510-3p, hsa-miR-193b-3p, hsa-miR-4703-3p, hsa-miR-4418, hsa-miR-3202, hsa-miR-548t-5p, hsa-miR-6717-5p, hsa-miR-4749-5p, hsa-miR-25-3p, hsa-miR-922, hsa-miR-192-5p, hsa-miR-944, hsa-miR-4728-5p, hsa-miR-6881-3p, hsa-miR-5586-3p, hsa-miR-4645-5p, hsa-miR-1233-5p, hsa-miR-4746-3p, hsa-miR-371b-3p, hsa-miR-424-3p, hsa-miR-1304-3p, hsa-miR-6753-5p, hsa-miR-211-3p, hsa-miR-3065-5p, hsa-miR-544b,
hsa-miR-6783-3p, hsa-miR-664a-5p, hsa-miR-6720-5p, hsa-let-7g-5p, hsa-miR-340-5p, hsa-miR-608, hsa-miR-498-5p, hsa-miR-6797-5p, hsa-miR-335-3p, hsa-miR-4739, hsa-miR-520g-3p, hsa-miR-373-3p, hsa-miR-4475, hsa-miR-600, hsa-miR-125b-5p, hsa-miR-1-3p, hsa-miR-6750-3p, hsa-miR-205-3p, hsa-miR-4324, hsa-miR-6823-3p, hsa-miR-8053, hsa-miR-1237-5p, hsa-miR-1321, hsa-miR-4793-5p, hsa-miR-301b-3p,
hsa-miR-4661-3p, hsa-miR-3646, hsa-miR-595, hsa-miR-5692a, hsa-miR-2682-3p, hsa-miR-4325, hsa-miR-891b, hsa-miR-25-5p, hsa-miR-8055, hsa-miR-6760-5p, hsa-miR-320b, hsa-miR-6766-5p, hsa-miR-592, hsa-miR-6807-5p, hsa-miR-6884-5p, hsa-miR-652-3p, hsa-miR-6798-5p, hsa-miR-4753-5p, hsa-miR-5011-5p, hsa-miR-6803-5p, hsa-miR-205-5p, hsa-miR-362-3p, hsa-miR-1270, hsa-miR-586, hsa-miR-936,
hsa-miR-7106-3p, hsa-miR-887-5p, hsa-miR-7152-5p, hsa-miR-365b-5p, hsa-miR-5696, hsa-miR-1291, hsa-miR-539-5p, hsa-miR-3149, hsa-miR-17-5p, hsa-miR-548aj-3p, hsa-miR-5693, hsa-miR-4672, hsa-miR-6780b-3p, hsa-miR-3161, hsa-miR-154-3p, hsa-miR-129-5p, hsa-miR-548ad-3p, hsa-miR-1247-3p, hsa-miR-501-5p, hsa-miR-4460, hsa-miR-3191-5p, hsa-miR-92a-3p, hsa-miR-3666, hsa-miR-154-5p, hsa-miR-4713-5p,
hsa-miR-504-3p, hsa-miR-6770-5p, hsa-miR-3714, hsa-miR-4707-3p, hsa-miR-191-5p, hsa-miR-590-3p, hsa-miR-4528, hsa-miR-4450, hsa-miR-320c, hsa-miR-562, hsa-miR-337-3p, hsa-miR-1304-5p, hsa-miR-6773-3p, hsa-miR-4662a-5p, hsa-miR-181d-5p, hsa-miR-6802-3p, hsa-miR-4666a-3p, hsa-miR-3185, hsa-miR-23a-5p, hsa-miR-4709-3p, hsa-miR-33a-5p, hsa-miR-15a-5p, hsa-miR-5189-5p, hsa-miR-6505-5p, hsa-miR-516a-3p,
hsa-miR-3175, hsa-miR-4756-5p, hsa-miR-4296, hsa-miR-3529-3p, hsa-miR-765, hsa-miR-6787-3p, hsa-let-7i-5p, hsa-miR-1228-5p, hsa-miR-557, hsa-miR-29a-3p, hsa-miR-7703, hsa-miR-544a, hsa-miR-4266, hsa-let-7a-3p, hsa-miR-3913-5p, hsa-miR-6873-3p, hsa-miR-96-5p, hsa-miR-4736, hsa-miR-6754-5p, hsa-miR-490-3p, hsa-miR-4677-3p, hsa-miR-6868-3p, hsa-miR-6834-5p, hsa-miR-6799-3p, hsa-miR-1185-5p,
hsa-miR-3156-5p, hsa-miR-125a-3p, hsa-miR-6792-3p, hsa-miR-620, hsa-miR-548g-5p, hsa-miR-624-3p, hsa-miR-197-5p, hsa-miR-1179, hsa-miR-3184-5p, hsa-miR-1225-3p, hsa-miR-502-5p, hsa-miR-3120-3p, hsa-miR-4469, hsa-miR-627-3p, hsa-miR-6077, hsa-miR-92a-2-5p, hsa-miR-320a-3p, hsa-miR-5196-3p, hsa-miR-1343-3p, hsa-miR-3159, hsa-miR-500a-5p, hsa-miR-33b-3p, hsa-miR-6879-3p, hsa-miR-515-5p, hsa-miR-548am-3p,
hsa-miR-5003-5p, hsa-miR-1267, hsa-miR-507, hsa-miR-4280, hsa-miR-6865-3p, hsa-miR-6083, hsa-miR-4770, hsa-miR-6764-3p, hsa-miR-92b-5p, hsa-miR-548aa, hsa-miR-518a-5p, hsa-miR-4306, hsa-miR-4539, hsa-miR-6501-5p, hsa-miR-5583-3p, hsa-miR-4257, hsa-miR-7851-3p, hsa-miR-6805-3p, hsa-miR-7109-3p, hsa-miR-4753-3p, hsa-miR-4757-5p, hsa-miR-575, hsa-miR-183-5p, hsa-miR-7855-5p, hsa-let-7c-3p,
hsa-miR-4680-3p, hsa-miR-6878-5p, hsa-miR-7158-3p, hsa-miR-1226-5p, hsa-miR-6502-3p, hsa-miR-3941, hsa-let-7f-5p, hsa-miR-3688-5p, hsa-miR-3173-5p, hsa-miR-130a-3p, hsa-miR-30c-1-3p, hsa-miR-764, hsa-miR-3152-3p, hsa-miR-4726-3p, hsa-miR-6871-3p, hsa-miR-1827, hsa-miR-519b-3p, hsa-miR-935, hsa-miR-454-3p, hsa-miR-4720-3p, hsa-miR-4659b-3p, hsa-miR-1234-3p, hsa-miR-548az-3p, hsa-miR-506-5p, hsa-miR-6808-5p,
hsa-miR-4742-5p, hsa-miR-153-3p, hsa-miR-942-5p, hsa-miR-6733-5p, hsa-miR-4670-3p, hsa-miR-4705, hsa-miR-296-3p, hsa-miR-132-3p, hsa-miR-612, hsa-miR-212-5p, hsa-miR-758-3p, hsa-miR-374a-5p, hsa-miR-6741-3p, hsa-miR-6516-5p, hsa-miR-6889-5p, hsa-miR-92a-1-5p, hsa-miR-6743-3p, hsa-miR-6857-5p, hsa-miR-4524a-3p, hsa-miR-6851-3p, hsa-miR-224-3p, hsa-miR-300, hsa-miR-21-5p, hsa-miR-4635, hsa-miR-6814-5p,
hsa-miR-105-5p, hsa-miR-181c-5p, hsa-miR-2276-5p, hsa-miR-1237-3p, hsa-miR-4802-3p, hsa-miR-6732-3p, hsa-miR-6731-5p, hsa-miR-4311, hsa-miR-16-5p, hsa-miR-519e-3p, hsa-miR-4695-3p, hsa-miR-92b-3p, hsa-miR-98-3p, hsa-miR-5001-3p, hsa-miR-16-1-3p, hsa-miR-4254, hsa-miR-20a-5p, hsa-miR-1193, hsa-miR-15b-5p, hsa-miR-190a-3p, hsa-miR-1238-3p, hsa-miR-520b-3p, hsa-miR-4665-5p, hsa-miR-3130-3p, hsa-miR-548ap-3p,
hsa-miR-4787-3p, hsa-let-7g-3p, hsa-miR-4748, hsa-miR-4438, hsa-miR-6836-3p, hsa-miR-4435, hsa-miR-548ah-3p, hsa-miR-33b-5p, hsa-miR-6894-5p, hsa-miR-1178-5p, hsa-miR-6132, hsa-miR-656-3p, hsa-miR-181a-5p, hsa-miR-548u, hsa-miR-4531, hsa-miR-423-5p, hsa-miR-204-3p, hsa-miR-376a-5p, hsa-miR-8085, hsa-miR-1178-3p, hsa-miR-3122, hsa-miR-3158-3p, hsa-miR-488-5p, hsa-miR-5683, hsa-miR-6875-5p,
hsa-miR-26a-5p, hsa-miR-891a-3p, hsa-miR-1249-3p, hsa-miR-18a-3p, hsa-miR-4464, hsa-miR-1468-5p, hsa-miR-4524b-3p, hsa-miR-4735-5p, hsa-miR-520f-3p, hsa-miR-4722-5p, hsa-miR-4433b-3p, hsa-miR-5007-5p, hsa-miR-8485, hsa-miR-3922-5p, hsa-miR-4651, hsa-miR-2114-3p, hsa-miR-1181, hsa-miR-6768-5p, hsa-miR-452-3p, hsa-miR-6893-5p, hsa-miR-6819-3p, hsa-miR-369-3p, hsa-miR-325, hsa-miR-4698, hsa-miR-548az-5p,
hsa-miR-4738-3p, hsa-miR-548c-3p, hsa-miR-489-3p, hsa-miR-5692b, hsa-miR-4668-5p, hsa-miR-100-5p, hsa-miR-548au-3p, hsa-miR-766-5p, hsa-miR-5589-5p, hsa-miR-4316, hsa-miR-410-3p, hsa-miR-877-3p, hsa-miR-3616-5p, hsa-miR-1976, hsa-miR-526b-3p, hsa-miR-4284, hsa-miR-5190, hsa-miR-3674, hsa-miR-8065, hsa-miR-148a-3p, hsa-miR-149-3p, hsa-miR-4804-3p, hsa-miR-6499-3p, hsa-miR-4259, hsa-miR-1913,
hsa-miR-1200, hsa-miR-6849-3p, hsa-miR-4486, hsa-miR-744-3p, hsa-miR-4637, hsa-miR-3689c, hsa-miR-193a-5p, hsa-miR-6775-3p, hsa-miR-200a-3p, hsa-miR-3174, hsa-miR-6727-3p, hsa-miR-4784, hsa-miR-4708-5p, hsa-miR-210-3p, hsa-miR-3924, hsa-miR-302b-5p, hsa-miR-365b-3p, hsa-miR-4484, hsa-miR-450b-5p, hsa-miR-6790-3p, hsa-miR-29b-3p, hsa-miR-30a-3p, hsa-miR-124-3p, hsa-miR-4766-5p, hsa-miR-187-5p,
hsa-miR-2278, hsa-miR-3155a, hsa-miR-769-5p, hsa-miR-2115-5p, hsa-miR-1183, hsa-miR-323a-3p, hsa-miR-23b-5p, hsa-miR-520h, hsa-miR-301a-3p, hsa-miR-579-3p, hsa-miR-1914-3p, hsa-miR-450a-1-3p, hsa-miR-513a-5p, hsa-miR-4423-5p, hsa-miR-7847-3p, hsa-miR-6089, hsa-miR-7113-3p, hsa-miR-6738-5p, hsa-miR-98-5p, hsa-miR-1224-3p, hsa-miR-377-5p, hsa-miR-6744-3p, hsa-miR-6848-5p, hsa-miR-548e-3p, hsa-miR-138-5p,
hsa-miR-4742-3p, hsa-miR-4676-5p, hsa-miR-3620-3p, hsa-miR-8086, hsa-miR-3155b, hsa-miR-548s, hsa-miR-93-3p, hsa-miR-599, hsa-miR-193b-5p, hsa-miR-3180-5p, hsa-miR-4309, hsa-miR-873-3p, hsa-miR-20b-5p, hsa-miR-640, hsa-miR-548aj-5p, hsa-miR-3908, hsa-miR-23a-3p, hsa-miR-6867-5p, hsa-let-7e-5p, hsa-miR-3689d, hsa-miR-4427, hsa-miR-6737-5p, hsa-miR-6892-3p, hsa-miR-657, hsa-miR-6817-3p,
hsa-miR-583, hsa-miR-379-3p, hsa-miR-324-3p, hsa-miR-206, hsa-miR-129-1-3p, hsa-miR-1248, hsa-miR-4537, hsa-miR-6845-3p, hsa-miR-511-3p, hsa-miR-491-5p, hsa-miR-198, hsa-miR-4743-3p, hsa-miR-449b-5p, hsa-miR-30d-5p, hsa-miR-9-5p, hsa-miR-4501, hsa-miR-5089-5p, hsa-miR-5186, hsa-miR-204-5p, hsa-miR-219a-1-3p, hsa-miR-520d-3p, hsa-miR-218-5p, hsa-miR-1911-3p, hsa-miR-27b-3p, hsa-miR-6825-5p,
hsa-miR-4646-5p, hsa-miR-1294, hsa-miR-4666b, hsa-miR-548x-5p, hsa-miR-410-5p, hsa-miR-6812-5p, hsa-miR-6851-5p, hsa-miR-203a-3p, hsa-miR-7158-5p, hsa-miR-527, hsa-miR-548e-5p, hsa-miR-4252, hsa-miR-383-3p, hsa-miR-137-3p, hsa-miR-1281, hsa-miR-181b-3p, hsa-miR-4722-3p, hsa-miR-7109-5p, hsa-miR-6791-3p, hsa-miR-4452, hsa-miR-873-5p, hsa-miR-3672, hsa-miR-7150, hsa-miR-7845-5p, hsa-miR-3153,
hsa-miR-3934-5p, hsa-miR-2116-3p, hsa-miR-6747-5p, hsa-miR-548ah-5p, hsa-miR-329-3p, hsa-miR-6780a-5p, hsa-miR-4643, hsa-miR-4706, hsa-miR-21-3p, hsa-miR-4695-5p, hsa-miR-425-3p, hsa-miR-708-5p, hsa-miR-485-5p, hsa-miR-4768-5p, hsa-miR-5093, hsa-miR-216a-5p, hsa-miR-367-5p, hsa-miR-6742-3p, hsa-miR-548j-3p, hsa-miR-4517, hsa-miR-330-5p, hsa-miR-6756-5p, hsa-miR-7113-5p, hsa-miR-4778-3p, hsa-miR-6515-3p,
hsa-miR-6872-3p, hsa-miR-27a-3p, hsa-miR-216b-5p, hsa-miR-191-3p, hsa-miR-892c-5p, hsa-miR-28-5p, hsa-miR-3126-5p, hsa-miR-4652-3p, hsa-miR-615-3p, hsa-miR-545-5p, hsa-miR-374b-5p, hsa-miR-4633-5p, hsa-miR-518c-5p, hsa-miR-3679-5p, hsa-miR-4485-5p, hsa-miR-103b, hsa-miR-3614-5p, hsa-miR-484, hsa-miR-4270, hsa-miR-146b-5p, hsa-miR-423-3p, hsa-miR-5582-5p, hsa-miR-6826-5p, hsa-miR-6824-3p, hsa-miR-6779-5p,
hsa-miR-4685-5p, hsa-miR-2392, hsa-miR-143-5p, hsa-miR-130b-5p, hsa-miR-6516-3p, hsa-miR-648, hsa-miR-483-3p, hsa-miR-5192, hsa-miR-3664-5p, hsa-miR-542-3p, hsa-miR-6513-5p, hsa-miR-136-5p, hsa-miR-6504-3p, hsa-miR-326, hsa-miR-4673, hsa-miR-7111-3p, hsa-miR-4795-5p, hsa-miR-10a-5p, hsa-miR-675-3p, hsa-miR-6821-3p, hsa-miR-6511a-3p, hsa-let-7a-2-3p, hsa-miR-1252-3p, hsa-miR-5000-3p, hsa-miR-9500,
hsa-miR-3194-3p, hsa-miR-4297, hsa-miR-3611, hsa-miR-4794, hsa-miR-335-5p, hsa-miR-4500, hsa-miR-8052, hsa-miR-4275, hsa-miR-129-2-3p, hsa-miR-5197-3p, hsa-miR-214-3p, hsa-miR-6883-5p, hsa-miR-141-5p, hsa-miR-6836-5p, hsa-miR-4768-3p, hsa-miR-548aw, hsa-miR-6510-5p, hsa-miR-155-3p, hsa-miR-642a-5p, hsa-miR-3194-5p, hsa-miR-5582-3p, hsa-miR-2115-3p, hsa-miR-190a-5p, hsa-miR-203b-3p, hsa-miR-588,
hsa-miR-7977, hsa-miR-509-5p, hsa-miR-3135b, hsa-miR-4717-3p, hsa-miR-6878-3p, hsa-miR-766-3p, hsa-miR-3689b-3p, hsa-miR-548ar-3p, hsa-miR-574-5p, hsa-miR-380-3p, hsa-miR-649, hsa-miR-1303, hsa-miR-4638-5p, hsa-miR-3919, hsa-miR-3680-3p, hsa-miR-6860, hsa-miR-381-3p, hsa-miR-6837-5p, hsa-miR-661, hsa-miR-497-5p, hsa-miR-106a-3p, hsa-miR-466, hsa-miR-4433a-3p, hsa-miR-4441, hsa-miR-6780a-3p,
hsa-miR-10b-5p, hsa-miR-6739-5p, hsa-miR-5787, hsa-miR-5194, hsa-miR-3975, hsa-miR-361-5p, hsa-miR-890, hsa-miR-152-3p, hsa-miR-3139, hsa-miR-3606-5p, hsa-miR-3132, hsa-miR-4655-5p, hsa-miR-3074-5p, hsa-miR-642a-3p, hsa-miR-5007-3p, hsa-miR-642b-3p, hsa-miR-1199-5p, hsa-miR-29b-1-5p, hsa-miR-597-5p, hsa-miR-619-5p, hsa-miR-561-5p, hsa-miR-5196-5p, hsa-miR-331-3p, hsa-miR-302a-3p, hsa-miR-31-5p,
hsa-miR-6734-5p, hsa-miR-4777-3p, hsa-miR-223-3p, hsa-miR-6747-3p, hsa-let-7a-5p, hsa-miR-3977, hsa-miR-4701-5p, hsa-miR-940, hsa-miR-3199, hsa-miR-6506-5p, hsa-miR-3613-3p, hsa-miR-522-3p, hsa-miR-196a-5p, hsa-miR-5692c, hsa-miR-6876-5p, hsa-miR-4789-5p, hsa-miR-6073, hsa-let-7f-1-3p, hsa-miR-490-5p, hsa-miR-525-5p, hsa-miR-767-5p, hsa-miR-548f-5p, hsa-miR-1260b, hsa-miR-5681a, hsa-miR-548bb-3p,
hsa-miR-1279, hsa-miR-148a-5p, hsa-miR-144-3p, hsa-miR-1226-3p, hsa-miR-7151-3p, hsa-miR-215-5p, hsa-miR-561-3p, hsa-miR-571, hsa-miR-2467-3p, hsa-miR-3678-3p, hsa-miR-7-5p, hsa-miR-3121-3p, hsa-miR-548f-3p, hsa-miR-3187-3p, hsa-miR-6733-3p, hsa-miR-4664-5p, hsa-miR-6875-3p, hsa-miR-1468-3p, hsa-miR-5581-5p, hsa-miR-196a-3p, hsa-miR-4680-5p, hsa-miR-2861, hsa-miR-26b-5p, hsa-miR-3116, hsa-miR-363-3p,
hsa-miR-676-5p, hsa-miR-455-3p, hsa-miR-451a, hsa-miR-4505, hsa-miR-548z, hsa-miR-3177-5p, hsa-miR-6738-3p, hsa-miR-483-5p, hsa-miR-339-5p, hsa-miR-298, hsa-miR-302e, hsa-miR-3688-3p, hsa-miR-8084, hsa-miR-122b-5p, hsa-miR-6751-3p, hsa-miR-4762-3p, hsa-miR-4493, hsa-miR-148b-3p, hsa-miR-487b-3p, hsa-miR-186-3p, hsa-miR-6809-3p, hsa-miR-4733-3p, hsa-miR-519a-3p, hsa-miR-376a-2-5p, hsa-miR-655-3p,
hsa-miR-2467-5p, hsa-miR-27a-5p, hsa-miR-5589-3p, hsa-miR-6818-5p, hsa-miR-1286, hsa-miR-1915-3p, hsa-miR-6833-3p, hsa-miR-409-3p, hsa-miR-509-3-5p, hsa-miR-190b-5p, hsa-miR-30c-2-3p, hsa-miR-500a-3p, hsa-miR-122-3p, hsa-miR-371a-3p, hsa-miR-99b-3p, hsa-miR-1324, hsa-miR-1228-3p, hsa-miR-3652, hsa-miR-367-3p, hsa-miR-568, hsa-miR-1273h-5p
